# NOTCH1 (notch receptor 1) (part 3 of 4)

Organism: Homo sapiens
Source: TFLink, small- and large-scale evidence

Targets, continued:
ANKRD9, PUF60, CCDC93, LMO4, PHRF1, PPP1R1C, SCRIB, NDFIP1, CWC27, GLRA1, ATP6AP2, ARSK, LAS1L, RNF41, NEMP1, NCOR1, UBE2Z, DEGS1, STK38L, IP6K1, PGD, SLC25A10, PRKAB2, DOLPP1, PCNX2,
PAK2, NDC1, CKAP2, AGTPBP1, POR, ZNF30, CLPX, FRG1, NUTF2, TNFSF9, ZNF687, NCK2, ASXL2, UBQLN1, SEC24A, RICTOR, C1orf74, GPR85, ASB1, TUBB, SLC41A3, GAB1, SLC67A1, GJA3, CIAO3,
RAB29, TMEM107, FBXO6, CD28, FMNL3, MRS2, PSMG3, CCNK, ARHGEF1, HIF3A, CSNK1D, ZNF98, PEX26, EPSTI1, SLC35G6, LMBR1, GDI1, JOSD2, PTBP1, PRPF6, SHB, PREB, ACOXL, TMEM140, TNFRSF4,
RFX7, LYPLA2, LSM14A, MBD2, JUNB, SF3B3, UCK2, MAP3K14, TSC22D4, ALKBH7, GARRE1, TRIM11, GTF2H5, CALHM1, DPM2, ELAVL1, GTF2I, MSH5, MZB1, ANAPC16, HIPK2, SEC61A1, TSR3, UNC5B, RASGRF2,
NUP210L, NCDN, SUGT1, QRFPR, GLT8D2, TOGARAM1, SF3B6, TTC9, CTNS, DENND1B, BORCS8, SOX6, EOLA1, PPP3CA, CD53, HYI, EVI5L, IL18RAP, PPP1R3C, SELENOM, TBX6, EPDR1, CNIH1, VCP, DENND4C,
SLC35E3, ALG3, NOVA1, PIAS4, NCKAP5L, HSD17B11, PGAP1, TRIT1, KCNMB4, TP53INP1, ECI2, NRIP1, DEPDC4, ANKRD37, TDP1, PPP1R14A, CAGE1, BOLA1, SLC35B4, MNT, ZNF318, MTMR8, PDCD6, GAD2, SRSF10,
GCLM, KCNK5, NCOA4, ZNF852, SLC18B1, ZNF805, ATCAY, DGKD, EDNRB, PTPRCAP, PUS7, ALOXE3, SNRK, CALR, MAPKAP1, C22orf31, IL33R, CASP4, SPATA32, TBX21, DUSP4, RAB3GAP2, MCM3, SLC44A1, CFAP263,
INTS14, EML5, IL27RA, NFYB, ZNF70, PPIL2, DYNC2H1, ANKRD1, PDE4D, APBB2, DNAJC8, ZHX1-C8orf76, TRIM14, SERINC5, ATG9A, NEK4, PLIN2, ATRX, CDC42SE1, TCTN1, CDK1, IRF9, GPR173, PELI2, NSL1,
PPP3CC, DHX32, PTPN21, PDZRN3, MAP3K12, PFN4, NCOA6, CACFD1, CXCR2, TMOD1, ANP32E, HSDL1, ARK2N, RAD18, ATF6B, LDHA, CHCHD5, AACS, DGAT1, TOB1, MCM10, COPA, FAM221B, CEP43, CXCL16,
AAGAB, ZNF613, OPN3, MTCL1, CD2AP, SAC3D1, ZNF575, PAIP1, PDIA5, TLE6, MRTFA, PSMB2, TRPM7, DSG3, FBN2, DUS1L, HCST, MID1, FCSK, RBM18, SYTL2, SCYL3, FARS2, FMC1, VPS13B,
ABCA7, UBE2J2, PGM1, MS4A4E, FAM131B, HSPBAP1, ZNF69, ZNF880, MICB, ADCY3, LSM14B, EIF4B, AMZ2, TDRD3, SLC25A30, HAUS6, VCX, UBL5, MOBP, ARV1, MIDEAS, SLC35B1, ZFP64, ERAL1, STX17,
SNX18, TRAF6, CNEP1R1, TRIP12, WNK1, SNRPG, TMEM200B, PGP, ZNF747, DSP, ADAT2, PARK7, COMMD1, NGFR, FOXP4, SCAMP3, KCNC3, ROCK1, CD69, SSNA1, ALG1, CMAS, CSK, ATP11B, PINK1,
PANK4, PCGF6, GAS1, FSBP, TMEM161A, IRX5, JAGN1, RACGAP1, ARL9, POLR3G, IL10RB, RUNX1, GNAZ, RMND5A, CD3G, SMPD4, KCNH7, ZNF836, MCPH1, CD302, RAB5C, FBXW2, NSG1, TNFSF15, KLC1,
ALKBH6, TBCC, USP2, PIF1, INS, WRNIP1, JARID2, KCTD14, KBTBD3, TIGD5, LAPTM4A, ATP2A1, MLLT10, ARRDC2, UBAC2, SSTR3, USP11, CDKN2C, YBX3, TPCN1, RC3H1, COG3, ZNF18, SLC9A7, HP,
PECAM1, HSPB9, GEMIN7, ABCA5, GSDMD, PDPK1, CNOT1, EMB, LYPD6, CLIC1, RBBP9, RIN3, UTP4, PDGFB, DOCK7, SLC35B2, GPR68, FOXJ2, TRPT1, SMURF2, MAP4K1, LRRIQ3, RAB40B, TRIM24, RPL7A,
PANK3, NEK8, ZBTB6, NAGPA, PTMA, C17orf75, TCF4, RNF220, MEIG1, CRAMP1, FLNB, LAMC3, RSPO2, COIL, CCDC30, TLN1, NXPE3, PRADC1, UBE2L3, MRPL24, TMEM185B, NDUFAB1, PSMD1, FAM24B, TARS3,
CEP104, ATXN7L1, CTNNB1, PCGF1, QPCTL, TSHZ1, MUS81, SMIM14, DNAJC12, MAN2C1, SAMD10, RCHY1, STIM1, NOG, NUP93, NMRK1, MT-ND6, CNGA4, ZNF799, VAMP4, SIDT2, DNMT3B, HRH1, FDXR, HDAC10,
CIC, EFR3A, RPA2, PDCD2, SATL1, ZKSCAN3, SMC5, SRSF1, THTPA, SENP6, TMEM97, PAPOLA, TMEM255A, CYP4F2, GOLGA8A, ZFPM1, MTHFD2, SUMO3, SMIM29, CD37, ANO5, UTP25, KLHL21, LRRC27, KLHL32,
CROT, POLE, EXOC2, DSC1, KCNB1, PDAP1, THSD7A, RANBP10, WDSUB1, ZSCAN26, RSAD1, C21orf58, CD300C, IGFBP5, RFC1, LILRB3, EIF4A3, MPV17L2, MRPL44, NPR3, SFXN4, INTS11, FFAR2, RFXANK, COLGALT1,
PELI3, BBS5, BICD1, KCTD6, ICAM1, NUP58, TAOK2, CLN6, TNIP3, MBIP, NFKBIZ, RRM2, ST8SIA4, GABARAP, ERGIC2, SH3GL3, ARFGAP1, ZMYND8, YPEL1, PIK3C2A, TIMM23, TAMM41, GLDC, SIN3B, CCDC127,
ERCC8, TLCD3A, ARRDC3, CENPW, ZNF19, EHBP1L1, GATA4, SLC37A2, C11orf98, CTNNBIP1, CRY2, ZNF140, IL17RC, VTN, IQCE, CC2D2B, NOXO1, NUCB1, GYPC, RTN1, SAMM50, USP13, NUF2, IFI30, FUNDC2,
ATPAF2, MSH3, PRR3, MYG1, FBH1, MAP3K11, SPR, ADAP2, NCAPD3, TCF15, PSMB10, ITPRID1, NCAPG, FAM89A, STX11, EFCAB13, ZFAND2A, ANKRD27, INPP5D, DCAF5, SLC25A45, DACH1, BLMH, NUP98, AARS1,
NUDCD2, SERTAD2, MATR3, FAM227B, CIAPIN1, RABL2A, GPR135, PPIF, RNF185, SLC25A42, CSNK1E, PLEKHA2, TRAPPC8, UBLCP1, CDKN1C, ORMDL1, BRME1, MAU2, KPNA1, CNNM3, PIN1, GIGYF1, SLC68A1, HDLBP, PARP9,
PPM1G, NR4A1, CECR2, DRC4, STAM, FTSJ1, CDKL5, APOBEC3D, ZNF521, TTC33, NRCAM, HIBADH, CD3E, ZNF763, GALNT4, P2RX7, F2RL3, NEK11, IFNAR1, ROR1, NR6A1, CAMK4, NLRC3, POFUT1, RRP36,
CCDC25, EMC3, VKORC1, CENPL, COL4A5, GPC3, NIPSNAP3A, IFNB1, CCNG1, PPP1R12A, RBM43, ZDHHC18, KIAA2013, CNBP, DTX2, TSPAN11, CCNA2, DPAGT1, IMPA1, ZFHX2, STAG3, ETV1, TNFAIP1, BICRA, POGLUT2,
IGLV3-9, CCNB1IP1, COX14, MMRN2, MAP3K8, MECR, UBC, DNASE1L3, ELL3, S100A9, DHX33, HERC4, ZNF205, TARBP1, FZD4, MX2, KIZ, KDM4C, D2HGDH, STMP1, SMAP2, ZNF460, CLYBL, RABL2B, NDRG4,
RPS10, ARMCX4, SIK3, PUM3, RFWD3, ANKHD1, CXorf58, UBA1, DAPK1, MT-ATP8, FOXN2, USP51, TEX38, YBX2, PARD3B, SRSF9, ENTPD7, APOBEC2, DPF2, ACTR2, OR2W1, SRSF11, TEAD3, SEPTIN9, MAP3K3,
OST4, RRP8, INSIG1, ACVR2B, DAPP1, CYP1B1, NUBP2, ZNF607, COA8, CPNE4, MORC4, NPEPL1, CLDN22, DPP6, BAD, DEPDC5, DENND2B, G6PC2, SEPTIN11, H2AC7, UFL1, PNPLA8, SEPHS2, TTC31, ZSCAN16,
OLFM2, NDUFAF6, RWDD2A, HMGB1, PLAG1, HYOU1, ST7, KLHL8, CYP4V2, CELSR2, C15orf61, RHOG, PAAT, RPUSD3, RCAN2, ZNF384, C1orf21, DNAH17, ABCD1, SH3TC1, SLC19A2, PDE11A, ALDH3B2, CAB39L, HMGCR,
LRRC70, KANK3, PIM2, TSPYL2, SLFN12L, TIMM10B, TBC1D16, PIK3R5, CCN5, EPS8L2, BTBD2, UHRF1, SNAPC2, UQCR10, RPL27, GNPDA2, H2BC11, DYNLT4, KAZALD1, CXCR4, ADAMTS15, CCDC15, PBXIP1, SAP130, VSIG2,
TRIM36, EIF2AK4, CLPP, CCDC191, FAM117A, CENPH, RHOH, C1orf53, BABAM1, PPFIBP1, AP5S1, GADD45G, LZIC, IFIT1, SNRPB, ATP4A, EXOC6B, TRAPPC14, SAAL1, ZNF571, SENP1, RAB40C, PIWIL4, LTK, AP1G1,
RELL1, SLC25A44, MYBPC2, FBL, RNF149, EZH2, HACD3, ZNF517, TAF1A, C9orf72, TRIM38, CAPN14, ANAPC7, VPS26A, HAX1, ZNF771, ZNF382, ZNF141, TXK, CIPC, ARID4B, ZDHHC2, MARK4, PHF2, KCNH1,
RBAK-RBAKDN, HIGD2B, MS4A3, ASF1A, GUCD1, DPP3, CORO6, RDX, ZMYM2, BCS1L, PPP1R36, PGM2L1, PLXDC2, TIMM8B, TDRD12, FGFR3, CTBS, POLD3, NMRAL1, CCDC180, ARL5B, REXO5, ELOVL1, ZNF548, PIGT,
RIBC1, RNF40, SPAG8, REX1BD, OXSR1, SLC2A12, TATDN1, RIIAD1, RNF169, AIMP2, SMU1, GSTA4, HSPBP1, NEK5, VIM, PROC, ATP5PF, ERAP1, UBE2O, HCFC1, USP14, SETD1B, RBSN, TGM2, HPCAL1,
TBX3, APC, SLC12A8, CCNJL, USP42, PPCDC, ERLEC1, PON1, POU3F1, LBH, CRHR1, SHBG, MYL11, ADAMTS10, SPIRE2, HEY1, SLC71A2, DHRS4, ACSM1, CHMP1B, TKFC, NR0B2, TOP1MT, PRKAR1B, USP28,
MRPL32, SLC50A1, ARRB2, HTD2, MAN2B2, TMEFF1, UTP14A, ZNF584, NLE1, CFL2, EFHC1, GAS2L3, RBPJL, DAXX, ZNF518B, NQO2, SRPRB, AKT3, ZNRD2, LSR, POLR1B, EVC, TBC1D20, NICN1, PMM2,
DMC1, DR1, AOC1, PEBP4, GTSE1, RP9, IGF2BP2, FRYL, DAP3, GID8, GANC, ZFAT, DDX43, CARMIL3, U2SURP, PISD, MRPL17, NAAA, MOSPD3, KLF11, MRPL47, TEX52, PPP1R37, KIFC1, ABCC4,
NUDC, SF3B1, STK4, TBC1D24, ARL13B, FAM9B, GATAD1, ANAPC10, FNBP1L, ANKRD23, SMYD2, RBM14, FUBP1, SCAMP1, TENT5B, KIRREL2, ZNF730, FAM76B, PSMF1, SNRPF, TRAV12-3, HEXA, PECR, RAD21, SGSM1,
LEPR, PIMREG, PENK, RAB41, TMEM116, RBM12, ADAT1, TRIM28, VPS45, GNB1, TRAV14DV4, IGFBP3, ENOX1, SEC22B, PLPP5, BLVRA, IP6K2, PIP4K2A, BRCA2, CHEK2, NDUFA9, SUV39H1, GSTP1, PCDH1, GBA1,
AKAP9, INTS7, RHBDD1, CFAP52, ZNF414, VPS8, ZC3H7A, STAB1, GABPB1, PACC1, ESCO1, C9, GMPPB, NOXA1, TM4SF1, BAZ2A, AP1S3, DPF1, NLGN1, NFIC, TIMM44, APC2, SPRYD4, B3GNT2, ANAPC11,
TNRC6A, TP53INP2, TMEM175, MRPS9, MAGOH, GNG12, ZNF341, BIK, USP43, NT5DC3, ACTRT3, MRPS17, RPTOR, ACTN1, TMEM187, CHD8, PIERCE2, IRAK1BP1, RPS6KA4, CENPM, HHIPL2, C11orf24, KBTBD7, NIPAL1, CENPO,
AHSA2P, ERBB2, SSBP1, TANC1, HDAC2, AP1S1, WDR37, GTF2IRD1, FAM120AOS, MAP1S, NPHP4, PIKFYVE, CYTIP, DNTTIP1, DTX3L, TCOF1, NDE1, LGALS3, FRS2, PLCD1, H2AC4, OXNAD1, UBR5, ZZEF1, XBP1,
ATF7-NPFF, MCM4, GNL2, TDG, NSFL1C, DMXL1, MSANTD4, ZNF792, RABL6, DLG2, ZNF444, ARL6IP6, UBOX5, RHOBTB1, IGKV1D-8, PAK1, FRY, ATP5PD, RBM15, B9D1, PGBD2, HES7, PLK2, RAP2A, NUP43,
MFAP3, INO80, UTP11, SLC7A6OS, TES, ING3, SLC44A2, SDHA, LUC7L2, HORMAD2, VAT1, PLAU, YWHAH, EDC4, NDUFB1, STX1B, DNASE2, ZNF404, ANKRA2, FAAP100, SULF2, TACR1, ELMOD3, TRIM29, USF3,
ZNF557, SSR3, ALG8, PIGM, TROAP, B4GALT4, RAB11FIP2, ZNF750, NBEAL1, BAIAP3, IKBKB, AVPI1, RPL17-C18orf32, TMEM250, MTIF2, HCFC1R1, PALS2, NOL9, THAP5, MAP4K3, PPP1R12B, C1R, DDX47, LZTFL1, PSMA7,
VSTM2L, SCGN, RNF187, SFTPB, PSTPIP2, FAM47E, TSPAN33, PITPNC1, XPA, SPECC1, ATP6V1H, IL4, SLC9A1, MAP2K7, BTF3L4, RFX8, PIGS, NTSR1, RAD54B, KLHDC4, LYSMD2, PCBP1, P3H1, TMED7, NDRG1,
GPKOW, HDGFL2, CCDC28A-AS1, ROGDI, CLTCL1, KLHL28, MMRN1, LACC1, MAGEE1, WASHC2A, SIX5, CFAP57, ZNF274, LCA5, R3HCC1L, RALGPS1, NAGK, CTF1, SPESP1, MED9, H2BC13, CTLA4, BRINP1, NBPF3, GAREM1,
COL27A1, PTTG1IP, DDX46, CRTAP, HEXIM1, DOCK4, OSBPL10, ENTPD5, RSPH1, DTL, FNBP1, TIRAP, PABPC4, MRPL22, SLC25A3, UBE2I, PYCR1, CUL2, KCNG3, CDPF1, NCK1, TEX19, CFAP276, TENM3, WT1,
DOLK, RIPK2, GPNMB, TRIM68, OR4D2, ZNF254, SERPINE2, DAZAP1, CRYL1, GAS7, NPAT, P2RX4, EPHA2, ZNF569, P4HTM, GBE1, MTRES1, RABGAP1, ZNF177, GTF2F1, FFAR1, NDUFS8, RFNG, GLB1, UPF3B,
DHX9, FOXK1, POGK, ZNF814, AMFR, AP2M1, PIGA, ZNF783, ROBO2, DIDO1, NARS2, TMCO6, G3BP1, GPM6A, CPS1, ARID5A, CLHC1, OTUD1, TCFL5, SPHK1, HESX1, ZNF107, CHMP4B, TMEM35B, MRPS12,
HLA-DMB, RNF2, PITRM1, NAA10, LARP7, RUNDC3B, CCN3, AGA, C3, KDM5A, ADCK1, DHCR24, TMEM126B, MANBAL, NT5C, NCEH1, ZNHIT1, CES2, TG, CPQ, WRAP53, MCM7, SLC35F2, FIBP, HPRT1,
ACAP2, TRMO, FKBP4, LZTR1, BCAR3, AKIP1, TBC1D23, SNRNP25, HMCES, SIVA1, ITGAV, RNF139, SSR4, RBL2, HOMER1, NDUFB9, ARMC10, NFATC3, ZNF436, IL1RAP, ITFG2, CHCT1, BLOC1S2, TRMT13, MED29,
STAT1, CCL3, BHLHA9, SERPING1, NABP1, GGACT, CUTA, DDX51, TTLL10, ZKSCAN4, DCDC2, NCAPG2, ZNF891, C4orf33, HMGXB4, EXOSC8, THADA, STK32A, IMPDH2, USP53, TCF25, UBE2L5, SELENOK, CDH6, PKP4,
NPFF, LPCAT3, ZNF273, GALNT14, NRP2, GZF1, UBALD1, ENTPD4, ANKRD18B, RPIA, FARSB, VAV2, UBP1, OCLN, UQCC6, METAP2, GLMP, PGLS, TMCO1, NUDT3, RAVER1, BIN2, SRRD, SH3RF1, PEX11B,
HEATR3, PIK3IP1, MRPL3, HNRNPD, SCAI, NEDD4, RAB20, S1PR2, RTKN, ATG7, C2orf92, PODNL1, ISL1, NPTX1, ZFYVE28, VGLL4, METTL2A, UROD, SCN5A, TRAV13-2, CDCA8, GLRX5, CYSLTR1, RNF5, EPN1,
CTPS2, CLEC7A, KCTD7, CARMIL2, NFIB, UBXN2A, BRD3OS, VCF2, GLIPR2, NAA50, ANKRD52, SGPL1, METTL9, VPS50, POLR3GL, SUFU, NEURL4, ADAT3, TNNI2, TMEM25, IRF2BP2, PBX1, NUP205, RARS2, PPM1B,
FOXO4, SRSF3, CNOT9, PPID, SLC22A23, DNAJC14, HOXB5, GRIPAP1, GLO1, ZNF485, ERMAP, ZC3H12C, DCTPP1, RTN2, PPIL1, BACE1, RPL28, RBMS2, TMEM260, CTDSPL, ZNF773, GSKIP, FAM78A, MKS1, BCORL1,
LIAT1, PLD3, POLR1G, LETMD1, USP54, DIAPH2, GBF1, TLNRD1, ANG, LMNB1, ST6GALNAC2, SCYL2, GNAO1, COA3, ADAM9, ZNF790, ZNF740, LAX1, BORCS7-ASMT, ZNF326, KYAT3, GGT1, SLC71A3P, HINFP, MCAT,
NLRP3, COPS6, GNG3, INPP5F, PSMA4, BRSK2, PDIA4, LRRN3, MT-ATP6, RHPN1, ZNF100, SMG7, EFCAB11, TRIM67, LSM2, MRPS16, TM2D2, AQP11, PRKCZ, AXL, SPTLC2, PFDN4, VAMP3, MIB2, PRDM12,
PTCH1, CD86, KHDRBS3, DTX1, PPP1R27, PPP4R2, PTGDR2, DMAC2L, KATNAL2, MARCHF2, TTLL4, RAB8B, CAPZA1, IER5L, HYCC1, ENPP3, ST3GAL1, MAN1A1, DESI1, IGKC, F3, CHST7, CYB5R1, UBN1, BRWD3,
AFDN, RPS6KA2, RNF216, NDUFV2, ERP29, MARCHF9, SCG3, CORO1C, PHF7, SMCHD1, NUP160, LHFPL5, FOXJ3, PCSK1, CHAMP1, HSPA12B, PDZD9, TMC8, TLR1, ZBED1, ZNF282, RNF122, TSEN2, RCCD1, ARHGEF17,
HSPH1, TCP1, NOL7, TBC1D8, CLSTN1, NDUFA12, OPA1, HMGB2, KNTC1, CIB2, ST6GALNAC6, COQ2, CSNK1G1, TOR1A, MFSD8, MTR, COG1, NAF1, BNIP3, BRPF1, C2CD3, CTNND2, GOT1, DNTTIP2, TSLIG2,
GNB1L, ZNF526, PTPRJ, ZNF74, UIMC1, DUSP11, E2F7, WWOX, USP37, SLA2, TNFRSF18, CPEB3, ZNF626, HTRA2, KIAA0586, ARHGAP10, ZNF605, ID2, TAB1, DTX3, STARD3, SAFB2, CD164, RALGDS, PLSCR1,
TSC2, TSLIG3B, FAM124B, WDCP, DNAJB9, SLC35C1, SOCS5, ZFYVE26, EFCAB8, RNASEK, SPATA7, CLASRP, RBX1, FLCN, MAGED2, MTG1, GTF3C4, NDUFS7, XXYLT1, EPCAM, EEF1AKMT2, HSBP1, ZNF778, ANAPC4, PGGT1B,
IGKJ4, C2CD2, SLC9B1, UPF1, ZNF148, CCDC159, DRC7, DVL3, AGO3, TSPAN1, C21orf91, KCNJ16, PRKRIP1, NBL1, LCMT1, CEP250, MTSS1, SNX8, TMOD3, BFSP1, LHFPL4, UXS1, HSPD1, DUSP5, LYRM2,
MKKS, WDR45, STK11IP, WDR12, GABPA, IRF1, TRIM52, EBF3, RPS29, MYMX, FAM204A, E2F6, MTF2, MROH5, KCNA2, PABPN1, TPP2, TTC9C, SGSM3, CEP44, ENKD1, ACBD5, ZNF491, EGR3, ZDHHC5,
NPIPB2, ARMC9, ZNF546, TOX4, CD1E, TMEM120A, LARP4B, COX7C, CTDSP2, NEUROD1, KCTD13, MLST8, GDF5, EIF3J, FAM185A, MED6, TASP1, ELF1, RCC1L, ATP2A3, MTO1, EFEMP2, COPE, RAD51, NDUFA11,
TMEM127, SLC37A1, SLC16A8, RAN, HENMT1, TBP, SYP, AMHR2, MAP3K1, SPTY2D1, ZSCAN2, RSPRY1, ZDHHC8, ZNF431, PAQR8, SLC52A2, GPER1, CDC42SE2, SEMA7A, MEIS3, TSPOAP1, XRCC5, MDK, RUMY2, PKN2,
TRAF5, FYTTD1, GOLGA5, PHKG2, RMI2, ABLIM2, FLT3LG, PLCXD2, XPO4, TTBK1, ANGEL1, BASP1, TENT5A, PLA2G15, BEAN1, TMEM33, ZNF540, TMEM232, RNF166, ATP11C, ATRN, TALDO1, RASD2, TGFBR2, CRY1,
BTK, CD27, MAGED1, RIN1, PMEPA1, ENAH, PNKD, DDX3X, CYB5D2, RPL9, PABIR2, IFIT2, THRB, ARPC4-TTLL3, INIP, LRPPRC, ELAC1, ZNF732, DIP2B, TAOK3, IL6R, PTP4A2, SEC14L1, PSMC1, CSNK2A2IP,
ZNF697, NAA25, HSF2, RNASEH2B, TYW3, MSRB3, TTLL9, ZNF343, TBCE, CLIP1, ZNF417, DDX56, ELAPOR2, NUDT15, GALNS, RMND5B, TRAFD1, RDH5, TLX3, FH, KCNH2, GTF2H4, PLEKHB2, GLI3, ZMYM4,
SFT2D3, SLAMF1, SRP19, ERV3-1, GLT1D1, WDR33, ICAM3, CEP89, MON1A, KCNS1, SHANK2, VDAC1, SLC6A9, CCT7, OXCT1, TMSB4X, CHD9, SLC39A3, UBE3B, MTF1, ZFX, VAMP8, FSTL5, ZMPSTE24, PHF23,
SIDT1, NUTM1, CTNNA1, FADS1, SLC29A3, PMPCB, PTCD3, PLIN3, SEPTIN2, SYMPK, WDR3, RASSF7, TET3, ABTB2, C1orf174, IL15RA, PRIM1, BLTP1, AASS, DHTKD1, BTAF1, BCL6B, LPXN, HHIP, SP7,
TECPR1, TTLL1, PLAC1, VPS41, RXYLT1, DENR, CEP63, NUDT10, MRPL38, ZNF496, NUMB, RPS12, PRKCB, WFS1, NUP107, ZNF488, LRFN2, TLE7, TMEM243, CPEB4, CHIC1, SLC35A1, MYO15B, RTCB, CAPN15,
SUOX, CLEC16A, ZNF284, AGL, H2BC3, ICAM4, CDC42BPB, CCDC136, ENC1, MAP2K2, LRP5L, GABRP, SPRTN, ZNF878, CCDC181, CDC25B, DGKQ, TMEM38A, CADM3, RSPH6A, ADSS1, RBM39, TUBA1B, TBCB, BCOR,
HABP2, IL17RB, L3MBTL1, SCGB3A1, DUSP3, EIF3E, CORO1A, COQ5, ATR, PAICS, ZNF480, FECH, C1orf50, RABEP1, GIMD1, PPP4C, PRKDC, LINC03040, MARK3, ATG4D, FGFR4, ARIH1, TMED2, TLR4, ZNF182,
WEE1, HNRNPA0, MRPS33, WASHC5, ZNF106, TSPAN4, AZI2, CEP78, MGAT1, ENOX2, ACOX1, SERTAD3, TAF6, TRIM5, SPNS2, GSTO2, DOCK8, TULP2, TMTC4, APLN, NFAT5, GCLC, TAB3, NETO1, NAIF1,
TAF9, CDC42BPG, SH3GL2, AKAP10, WDR19, PRPF40A, KIF5B, RASGEF1B, SPATA33, CDC14B, SCOC, SLC30A3, CCDC61, MIEF2, LSM8, GRB2, TMEM117, PSMA6, DDX1, USP3, LYPLA1, EID3, NCLN, ATG4B, NCOA5,
FGF9, GET1, TBPL1, GPR137C, SBK2, AIDA, TTLL5, TYMS, CLSPN, PROS1, BYSL, COMMD10, ABHD14B, ABCB8, WDR36, GPR171, S100A11, ALDH1A3, SESTD1, NBPF11, MVP, SRF, WNT7B, IRF2, ENGASE,
PFKFB3, ZNF839, C8orf76, CEP85, PRPF38A, TPT1, PLEKHA3, STYX, TXNDC9, BAMBI, DLX6, TMX4, PTP4A1, NNT, CHKA, ZNF134, KIFBP, FITM2, RGS12, BEX4, MTSS2, SYAP1, ARPC5L, PA2G4, UNC119B,
DPH6, EARS2, DTX4, TRMT10B, TNS3, NDUFB6, HSBP1L1, TMEM80, TRIM69, NDUFB10, RAB28, ADRA1D, ARHGAP1, DENND4A, TCEAL3, RANBP1, TUSC2, TSR1, DRC8, ZNF586, RBBP5, UEVLD, KIF3B, MRPS11, ESYT2,
PACSIN2, HDGF, CTSA, SYT16, ZNF407, TMEM255B, GPATCH8, MOSPD1, GPRC5B, FUNDC1, CPSF6, KHDRBS1, ZNF497, FAM81A, KATNAL1, TMEM45A, FXR1, EPC2, COX4I1, TRIM16, TMOD2, PLCL2, CCDC13, MRM2, ETFA,
HEXD, MED22, MSANTD2, RAB3GAP1, IL10, FBXO27, KIF18B, OR4K15, EDARADD, IFT22, HSPA4L, ARL4D, SIN3A, NR2C2AP, HDAC1, ZNF320, TRMT61A, PIEZO1, EGLN2, TOR1B, GTF3C6, ATXN7L3, CIAO2B, UCP2, GAMT,
NEIL1, ACADVL, MPRIP, FAM234B, NID1, STARD7, MYL12A, TDRKH, H2BC15, CAPNS1, ZNF253, CBX2, NFXL1, PKHD1L1, GRHL2, MMP24OS, UST, LMNTD2, RAB24, PLEKHB1, FAM219A, PXDN, PATZ1, PRRT2, MERTK,
UBE4B, DSCAML1, C11orf91, MRPL10, TWF1, UHMK1, OSGIN1, WDR87, NOL12, PANK2, POLR2A, SLC35D1, LMAN2, NDUFA8, KCNJ15, TWF2, MOGS, ARHGAP24, TRAPPC4, ENO3, SGPP1, NUP35, TRMT112, FBXL3, TBC1D4,
ACTL6B, DSN1, AFTPH, SLC66A1, MED30, PUS7L, WASHC4, NMNAT2, PPP2R3B, ECHDC1, DGLUCY, MSL2, TSLIG3A, CKAP2L, STOX1, POU2AF1, RHEX, CFAP119, CELSR1, SNX20, NDRG3, CCDC102A, GDAP2, INPPL1, ARHGAP4,
FAM193A, EBPL, PITHD1, KCTD12, MTFMT, CARNMT1, TCF7, ZMYND19, CELA3B, RND3, RPP25L, DCP2, DENND3, SKIL, L3MBTL2, EEFSEC, L3HYPDH, EMP3, LAMC1, PARS2, SLC35B3, CETN2, SEMA4G, NCOA3, SUCLG2,
ATF3, TBC1D10C, PKM, TMEM109, GM2A, RBM10, PGBD3, ZNF776, MPHOSPH6, PIGBOS1, AKNA, PCNX4, IL11, ATP13A1, PNRC1, PRELID3A, SCO2, CERS5, SPOPL, ELMOD1, DESI2, DENND6B, NUDT16, FYN, AQP3,
ZNF138, NBPF19, MUC1, SETD1A, ZCCHC10, DARS1, USP10, ARF1, CRTC2, FRAT2, ZNF862, AMDHD2, GET4, NSD2, ANXA2, OSBP2, ELOC, NIBAN1, ZNF788P, ALAS1, TMTC2, ENY2, KRT80, EVI2B, AMOTL2,
B2M, CFAP210, ZNF112, ALDH7A1, MARCHF8, DNAJC18, HID1, YDJC, ZBTB8A, SNRPA1, SLC25A51, MS4A14, FAM174B, KLHL34, CD1D, SLAIN1, PARD3, NRSN1, SLC66A2, CEACAM1, RABGEF1, PHF5A, POLR3A, ATL2, FANK1,
CNBD2, HDAC5, KCNJ11, SUPT5H, OSBPL9, GPR3, ALDH2, ZNF264, PHF21A, IMP4, VIPAS39, BRMS1L, ITGB1BP1, SPAG4, GRM5, XKR9, GSTZ1, H1-4, KDSR, UBXN6, ANK3, SEC22A, MORC3, ZP1, ZNF700,
SPACA4, FCRL5, DNPH1, UPP1, PDGFRB, GFER, ATP2C1, PRMT9, HMGCLL1, WAS, DHX40, NECAB1, PPP2R5C, ACAD9, ZNF853, TTC21A, METTL18, FAM174A, DENND10, ADAR, SPTSSA, PFKM, C15orf62, ID4, KDM4B,
POGLUT3, PEX3, SPAG9, SWSAP1, NDST2, MAGI3, RFFL, SLC30A10, ZFP69, ZBTB5, NUDT16L1, MITF, TBK1, CHRNA3, MPPE1, CDH4, ADAMTS7, PDPN, DSTN, PKD1, LRRC31, MANF, RCN2, PML, FANCL,
NSRP1, ZNF850, FBXO46, ZNF599, ABL1, IGSF9B, RAC2, TAX1BP3, ACP5, KDM6A, RNF126, LIPT1, RPS6KB1, TSGA10, ACAP3, CFAP107, UBE2S, EIF2B5, SIRT4, RRP1B, GHDC, RETREG2, C19orf81, VAV3, YIPF1,
ZNRF1, TEX48, DNA2, ATG10, WBP1L, PARP11, TLR5, FRMD8, BORCS7, STUB1, TCTN3, CUX1, ZHX2, DCP1A, PRPF31, TRNP1, COA7, PTH2R, CNOT2, PTPRB, WDR25, CARS2, CNOT10, MAP2K6, SRRM3,
C1orf159, TOPORS, ZNF354C, EIF4EBP1, FGF1, NPHS2, MAPK4, MFGE8, EDEM1, KCTD20, FBXL18, CASS4, FBRSL1, FAU, POLR2J3, FAM220A, ANKRD28, UBE3C, DYNLT3, HSD17B14, DIABLO, NAP1L4, YOD1, TGFB3, EIF1AY,
CACYBP, PGAP2, DCUN1D4, GPR17, COL5A1, TGS1, CCDC152, NCKAP1L, SPRED3, SGK3, RETSAT, CILP2, GPBP1L1, TRPC1, ACAP1, PLEKHG4B, MTFR1L, MRPL20, MRPL54, SUB1, METTL23, TEX22, RASSF4, DENND2A, KLHL27,
GGA3, STARD3NL, C2CD2L, STX6, COASY, PSMD13, CYSTM1, RUNX3, GNPTAB, TMEM198, KIF17, IFT46, ZMAT1, ACTR3, PACRGL, L2HGDH, C19orf38, PITPNM2, DNAJC3, VRK3, IGLV8-61, PCDH10, PRR5-ARHGAP8, DRC2, PBK,
RNF130, CCNE1, GPR65, NUP214, LYAR, RCAN3, IMPDH1, KIF1B, MDM2, MGST3, TP53BP2, MGRN1, ABHD1, CNGB1, TRDMT1, SFPQ, TRAIP, DHFR2, UBR1, ZNF655, GMEB1, SSRP1, CXXC1, NFYA, JMJD4,
CNDP2, MRPS10, COX20, KLK1, KLHDC1, SLC39A1, RFX3, NDUFA1, SLC16A5, MROH8, UBR3, ZNF823, CHMP2A, DFFA, ARHGAP27, DAD1, PTGR2, MAZ, ZFP90, STK17B, PGS1, TAF11, TAFA3, TMBIM1, UNC50,
CYSLTR2, FAM217B, SNX29, CD200R1L, FER1L6, MCMBP, NSMCE4A, ZNF433, RRAGA, PARP12, WDPCP, LDAH, BMP2K, TECPR2, NDUFAF2, TXNL4B, PGM2, RGS20, ABHD10, TSNAXIP1, CNTROB, DYNLL2, ZBTB42, GPR137B, RPN2,
PGGHG, FNDC5, ZNF319, RBFOX2, TMEM268, CCT8, TMEM41A, SMCO4, PMVK, OLA1, PFN1, ESS2, PANX2, SART3, PRKD2, SEPTIN7, GHRL, SAXO6, REV1, INSRR, DDX42, TXNDC12, OSBPL3, TOR1AIP2, CTNNA3,
AK7, COA1, SLC17A3, CLCC1, CFAP206, NUDT1, SPEF2, MUC3A, VPREB1, COP1, GLI4, TMEM217, PLPP6, KRAS, UBE2F-SCLY, MICU2, IGLV7-43, AMIGO1, TJP3, ARL15, SMAP1, TENT4B, AFF3, MYH14, GPCPD1,
BTRC, TCEANC, AQP6, GNAI3, SEMA4B, NSG2, SAMD9, CXADR, BTG2, LIN9, PI16, CARM1, SKIC8, ARFIP2, RABEP2, PUS3, JSRP1, ANO7, ATP6V0E1, FBXL13, P2RX1, FIZ1, NMT1, MT-ND3, SBK1,
ZSWIM6, SLC7A11, UQCRC2, GMFG, IRAK4, MARCHF7, IDI1, SMYD1, ZYG11B, KCNQ1, ATXN2, PDCD10, NECTIN2, WDR4, EI24, LEPROTL1, ETFB, TERF1, DOP1B, KTI12, FLACC1, NCBP3, BIVM-ERCC5, AMPD3, CFAP298,
SLC4A7, PES1, FNDC8, TSSC4, INKA2, TLR3, SPCS2, KRT16, RGS14, CERT1, DLEU1, SMIM5, PSME4, ZSCAN23, CCT6B, DNAJC7, ISM1, NUP50, FHL3, PPP1R35, PRKAG1, CNNM4, NME3, ATAD2B, EPHA7,
PSD, JKAMP, ZNF333, PSENEN, ZC3H13, NFE2L2, ACTN3, CCDC88C, ABCC3, AKNAD1, IGDCC3, RAB3IP, NEIL3, LYNX1, CBFA2T2, ARHGAP21, PPP6C, SMC4, UFM1, N4BP2, GPR176, PDE4DIP, HTR2B, SPATA6L, DENND6A,
DNAH7, CMC2, MAFG, SRPK2, TLE4, DCAF4, CTNNAL1, MCAM, DOCK6, ZNF322, SPAG7, TSLIG3C, VPS18, VDAC3, CITED4, APCDD1, PPIB, PDE4A, PLS1, SDHAF4, SLC27A4, DHX38, CCDC83, EPB41L3, NDUFB4,
CEP128, ATP6V0B, PMM1, NEK2, SOAT2, CDC6, TOMM6, NKX6-3, MTCL2, SCRN2, ZNF639, OR13G1, NDUFA3, ZNF37A, LRTOMT, MYO9B, MRRF, DNM1, PSAP, EXD1, AMN1, PSMD14, ABCB10, MLEC, ZNF616,
SLC25A38, SRM, GAD1, GET3, MGAT4B, PNISR, PHC1, C4orf36, AKAP8L, PRPF8, TULP3, SLC34A1, ERCC3, SEZ6L2, PRRT1, FGF7, ARMC7, PAWR, CLDN12, KISS1, RSL1D1, ZKSCAN1, KMT2E, DDX24, PLAAT5,
OPA3, FDPS, ICE1, BRD8, GNA12, FREM3, CLDND1, RGS5, PHF20L1, YAP1, BRI3, ZNF428, GALNT7, CYP27A1, ACOT8, AVPR2, HMGN3, ATXN7L2, ARMC12, TENM2, TTF1, CHD2, MYL6, MYO5C, NFIL3,
RAG1, ADAD1, FAM89B, WDR24, RPS19BP1, CDS2, ZNF195, TRA2A, RAD51AP2, ATP10D, WDFY1, DLL4, RABL3, DDHD2, CEP41, ZSCAN10, TCAF1, NAPEPLD, MARCHF1, ADA, PLCB4, TRAF3IP2, RB1CC1, RCN1, PEMT,
SOCS4, WDR18, COQ6, CA8, PSMA3, GRIFIN, ANGPTL6, THRAP3, CABCOCO1, TRAF4, KLHL7, ARF6, ALOX5AP, PLOD2, SUDS3, BABAM2, PCGF5, STPG1, PPP1R8, VCX3B, WDR43, RAB11A, MFSD11, EXOSC4, ELK1,
ZAR1L, MYPOP, FAAP24, CCNA1, GTF2E1, EEF2KMT, SH2D3C, STS, NR3C1, CRB2, COQ4, ZNF461, EIF3K, TADA2B, SYPL1, GPC2, TMEM38B, PPP5C, PBX4, ZNF302, DACH2, HSF1, SH2B2, CLN3, ZNF578,
DMBT1, RNF123, RAE1, FRMD5, RWDD3, YES1, TUBE1, FAM120C, PEDS1-UBE2V1, FZD2, LRRC58, LNP1, ASPHD1, SATB2, NUP153, EHD3, TRA2B, LY96, APH1A, DAB1, LRRC37B, FAIM, TBC1D22A, LRATD1, PLA2G12A,
CPSF3, ARMH3, SELENOT, GALT, ZFP2, ACOT9, MORC2, CEBPB, SPC24, PIM3, GARIN5A, OGFRL1, RPL10A, PSMC3IP, PJA2, BBOF1, CHAF1A, CAMSAP1, DTNBP1, ITPKC, NKIRAS1, SLX9, KLHL36, ALDH18A1, FNTB,
NIPSNAP3B, PUS10, UPK3BL1, DLG4, SDC2, DLC1, SRGAP2C, ATP6V1G2, TIMP1, MCM6, OR10G6, ARHGDIA, PIGF, TPPP, SPSB4, SLC35E4, CHN1, PPAN, OXR1, ZC2HC1C, HADHA, MRPL18, LRRC3C, EIF2S3, SUMO1,
ACTR1B, NFU1, XRCC6, EBAG9, SERPINE1, MEAF6, POLD2, SPCS1, ZCWPW2, NIPAL2, ADCY8, ANKRD40, THOC2, SLC2A11, NPC1, RPP40, APTX, SLC2A4, EPOR, RAD51D, WDFY3, CSNK1G3, MYO1F, THNSL1, IFT57,
SOX7, AFF4, RNF31, ARHGEF12, RTN3, RMDN1, SOCS3, NOP56, TRIM25, EED, DBX2, UNC79, PNKP, ZBTB43, PPT2, C5orf15, CYP4B1, HOXD1, PTPN14, EIF3H, LYRM4, CRAT, ETNK1, PYURF, PLAT,
CCDC106, ZNF445, ZNF592, TMEM218, ZNF770, DHRS7B, PPP1R26, TRIAP1, FAM149B1, NFASC, AUNIP, PAFAH1B1, CFAP96, BNIP3L, FAM156A, CACNB3, KMT5B, TRNAU1AP, SNN, PPFIA3, PABPC1L, RLN2, STX8, TTC3, AJAP1,
RAB3D, TRABD2A, SLC38A2, OXLD1, RAC1, FCMR, SLC11A2, TXNL1, MZF1, VPS37C, CYP46A1, SMARCA1, ZNF155, CELF1, FBXO4, SLC35E2B, FASTKD1, DUSP14, SCCPDH, CISD2, MTMR9, ZNHIT6, CLCN6, WDR81, UBE2G1,
UNC13B, OAS3, APEX2, CEBPE, MRPL45, TOPBP1, LMTK2, SYNE4, HMOX1, VPS33A, FRMD4B, CLIC5, RBM19, ALG13, HIKESHI, FAM53C, SPRY4, SLC25A40, EHD1, TRAJ1, TCF19, LRATD2, ZFYVE16, HNRNPL, MED28
